Organism: Danio rerio
Source: FishEnrichr library GO Biological Process 2018
Set type: genes annotated to a Gene Ontology biological process

Genes (14):
anos1a, cdh2, cnr1, ek1, ephb3a, erbb2, erbb3b, neurog1, nrp1a, nrp2b, robo2, rtn4a, sema3d, tncb

Set: axonal fasciculation (GO:0007413)
